PD187103
Homo sapiens, Probes & Drugs

Targets (4):
- ATM (ATM serine/threonine kinase): biochemical pActivity 4.4
- BCHE (butyrylcholinesterase): biochemical pActivity 5.98
- POLB (DNA polymerase beta): biochemical pActivity 4.2
- RORC (RAR related orphan receptor C): biochemical pActivity 4.6
